occupational dermatitis
Rattus norvegicus, Rat Genome Database disease ontology annotations

A recurrent contact dermatitis caused by substances found in the work place.

Identifier: DOID:4404
Synonyms: industrial dermatoses; industrial dermatosis; occupational allergic contact dermatitis; occupational eczema
Parent terms: is a contact dermatitis; is a Occupational Diseases
Evidence codes: ISO sequence orthology

Genes annotated directly (9):
- Aldh2 (aldehyde dehydrogenase 2 family member): ISO from CTD PMID:16758956
- Bdkrb2 (bradykinin receptor B2): ISO from CTD PMID:30685357
- Foxp3 (forkhead box P3): ISO from CTD PMID:29477354
- Il10 (interleukin 10): ISO from CTD PMID:29477354
- Il13 (interleukin 13): ISO PMID:19254288
- Kng1 (kininogen 1): ISO from CTD PMID:30685357
- Nat1 (N-acetyltransferase 1): ISO from CTD PMID:19834256 | susceptibility, ISO PMID:19834256
- Nat2 (N-acetyltransferase 2): ISO from CTD PMID:19834256 | susceptibility, ISO PMID:19834256
- RT1-DMa (RT1 class II, locus DMa): ISO from CTD PMID:16737583
